Organism: Mus musculus
Source: Alliance of Genome Resources disease annotations
Evidence codes: IEA electronic annotation

Associated genes (1):
- Gdf6 (growth differentiation factor 6): implicated via orthology, IEA based on GDF6 (Hsa)

Disease: isolated microphthalmia 4
An isolated microphthalmia that has material basis in mutation in the GDF6 gene on chromosome 8q22.
Identifier: DOID:0060836
Synonyms: MCOP4
Parent terms: is a monogenic disease; is a isolated microphthalmia
